abnormal poly(A)+ mRNA export from nucleus
Schizosaccharomyces pombe, PomBase single-locus phenotype annotations

A transport phenotype observed in the vegetative growth phase of the life cycle in which the export of polyadenylated mRNA from the nucleus is abnormal.

Identifier: FYPO:0000183
Synonyms: abnormal poly(A)+ mRNA export from nucleus during vegetative growth; abnormal polyadenylated mRNA export from nucleus
Parent terms: is a abnormal mRNA export from nucleus
Child terms with annotated genes: decreased poly(A)+ mRNA export from nucleus (8)

Genes whose perturbation gives this phenotype (3):
- lkh1 (dual-specificity): lkh1delta (deletion, microscopy) PMID:21745468
- dim1 (U4/U6-U5 snRNP complex subunit Dim1): dim1-35 (amino_acid_mutation, microscopy) PMID:21745468
- red5 (zinc finger CCCH domain-containing protein): red5-2 (amino_acid_mutation, Not assayed or wild type, microscopy) PMID:23658229

Further genes annotated to more specific terms (8):
atf1, dsk1, hsp16, mog1, npp106, prp1, rae1, sty1
